Gene set: Retrosplenial area, lateral agranular part, layer 2/3
Species: Mus musculus
Database: Enrichr library Allen Brain Atlas
Set type: genes expressed above or below the brain average in a brain structure
Resource: http://www.brain-map.org/

Up-regulated or higher (301):
Dcc, Abhd14a, Ablim3, Acap1, Actl9, Adhfe1, Adrb1, Alkbh7, Alx3, Angpt4, Angptl1, Ankrd7, Apbb1, Arfrp1, Arhgap1, Arhgap32, Arid5b, Armc3, Armcx3, Arnt, Asgr2, Atoh8, Bcor, Best1, Bet1l,
Birc7, Bmp1, Bmpr1b, Bmx, Bpifb2, Brpf3, C17ORF50, C17ORF53, C17ORF75, C17ORF96, C1ORF174, C20ORF173, C2ORF70, C2ORF80, C9ORF114, C9ORF116, Ca5a, Cabyr, Cacng3, Camp, Capn13, Casp8, Ccbe1, Ccn1, Ccnt1,
Ccr5, Cd53, Cd7, Cdc37l1, Cdca3, Cdh12, Cdh19, Cdk15, Cdkl1, Cdkn1a, Cebpe, Cela2a, Celsr1, Cfi, Chodl, CLEC18B, Cln6, Ccr4, Col9a2, Cort, Cstf1, Cux2, CYP3A7, CYP4F2, Dach2,
Dcaf6, Dclre1a, Dclre1c, Dedd2, Dek, Dennd3, Hrh2, Dnajc5g, Dsg3, Dtl, Dusp6, Dydc1, Edn2, Ednra, Egr2, Egr3, Eid2, Elovl2, Esyt3, Exosc10, Eya4, Fadd, Fam114a2, Fam131a, Fam135a,
Fam13c, Fbxl12, Fbxo41, Fgd1, Fgf6, Fgf9, Fgfr4, Fosb, Fyb1, Gadd45b, Gal3st2, Gca, Gins2, Gipc2, Glmn, Gnb1l, Haus2, Herc4, Herc6, Hes5, Hoxb6, Hoxc12, Hsf2bp, Htatip2, Hvcn1,
Ifrd1, Igsf9, Il20ra, Intu, Irs2, Itgbl1, Jpt2, Jsrp1, Junb, Kcnh5, Kcnj8, KIAA1279, KIAA1462, Kif2c, Klk5, L3mbtl4, Lamc2, Lca5l, Ldb2, Ldhc, Lingo2, Lipg, Lmf1, LOC100129924, LOC102723903,
Lsm1, Lsm6, Lsr, Ltk, Mak16, Mapkbp1, Mb, Mei4, Met, Mmp13, Mrgprx3-ps, Msh5, Msr1, Mst1r, Mtbp, Mylk3, Naf1, Naif1, Nars2, Ncapg, Ndst3, Ndufaf3, Nectin3, Nfix, Nfkb2,
Nfkbib, Nherf4, Nipa2, Nme6, Nol4, Npnt, Npy1r, Nr2c1, Tec, Ntn4, Or2c1, Pabir2, Pak4, Pak5, Parp14, Pax2, Per1, Per3, Pigc, Pik3c2g, Pilra, Pim3, Pin1, Piwil2, Pknox2,
Pla2g2e, Plb1, Pofut4, Poli, Popdc2, Ppil3, Ppp1r14d, Prag1, Prex1, Prkd1, Prnd, Prss50, Ptgfrn, Ptgs2, Ptpn23, R3hdm2, Rab33a, Rabif, Rag2, Rbbp9, Rfx2, Rgmb, Rnf169, Rnf186, Rp1l1,
Rptn, Satb2, Scarf1, Sec31a, Septin1, Sf3b1, Sgk2, Sh2b2, Sh2d1a, Sil1, Slamf1, Slc10a1, Slc10a5, Slc17a4, Slc19a3, Slc1a5, Slc28a1, Nat2, Slc39a8, Slc4a10, SLFN12L, Smarca4, Smchd1, Smpd1, Smpdl3b,
Snap29, Sntb1, Sox17, Sox30, Sp6, Spata4, Specc1l, Srpx, St6galnac2, Stard8, Stat4, Ston2, Susd4, Syt8, Taf2, Tceal7, Tecpr2, Tes, Tg, Tgfbr1, Thnsl2, Thtpa, Tiparp, Tmem151a, Tmem167b,
Tmem45a, Tmem45b, Tmem59, Tmem8b, Tnfrsf13b, Tnnc1, Tnrc18, Toe1, Trim28, Trim50, Trit1, Ttc13, Ttc38, Ubtd2, Unkl, Vgll1, Vps4a, Wnt10a, Zbtb45, Zfp36l2, Zfp37, Zfpm2, ZNF175, ZNF334, ZNF627,
Zp2

Down-regulated or lower (300):
Bnc1, Snurf, Baz2b, Ift74, Dnm1, Dpysl3, Tspan9, Rps6, Lrrc8e, Ascc3, Gc, Npc2, Abcg2, Parn, Ift52, Zfp521, Dock9, Slc8a3, Adamts12, Rab7, SERPINB1, Pard3, Trabd, Mvk, Hes6,
Ercc4, Rasgrp3, Enpp4, Rcan2, Ndufs3, Gorasp1, Arhgef10, Ccdc83, Itih5, Ppa2, Umps, Tubb2b, LOC728392, Atp13a4, Cd180, Septin4, Rnf13, Dbi, Colec12, St8sia1, Cryab, Fa2h, Cdx2, Nde1, Id4,
Fdps, Copb2, Dync1i1, Dgka, C14ORF37, Elovl5, Clcn6, Scand1, Nudt16, Sar1b, Trim14, Tmem186, Psmd2, Rps28, Tbkbp1, Marchf2, S100b, Bzw1, Slc25a10, Ccl28, Pip4p1, Cd81, Abcd4, Nup153, Ctnnbip1,
Kif22, Prr18, Arrdc3, Dmac2, Slc38a1, Ndufa6, Klhl5, Lyzl1, Apoe, Pnpla2, Use1, Rpl24, Phlda1, Klhl22, Mrps22, Hinfp, Mmut, Fam120b, Pgm1, C17ORF70, Med29, Npc1, Pag1, Sema6d, KIAA0100,
Pnma3, Pde6d, Gimap8, Puf60, Septin14, Cd9, Clptm1, S100a16, Dntt, Add1, Mpnd, Atp1a2, Pofut2, Cep170, Lgsn, Opalin, Amigo3, Rfxank, Zscan22, Bccip, Gpr137, Sat1, Rpgrip1, Arsk, Chid1,
Sec24d, Zbtb20, C16ORF92, Arpc1b, Cct2, Slc26a2, Txndc5, Prdm11, Creb5, Idnk, Tmlhe, Heatr5b, Drap1, Acadsb, Wdr33, Cdh18, Rusc1, Utp6, Ccdc47, Eddm3b, Zfp276, Kif5b, Alg2, Ogdh, Fbln7,
Rpl4, Slc6a9, Qki, Nit2, Wdr75, Daam1, Aldh18a1, Mrps28, Olfml1, Syngr2, Gsn, Nr1h4, Bbs2, Dgkq, Mog, Traf5, Enpp5, Rad9b, Atxn2l, Hspb8, Mrps5, Gltp, Tspan4, Wfdc5, Atp1a4,
Cntn2, CYP2J2, Mobp, Wdr43, Mtss2, Osgin1, Tead2, Atp6v0e2, Cmtm5, Rnf151, Tmem53, Ndufb8, KIAA1467, Caskin2, F2r, Fah, C5ORF45, Tpp2, Cdh5, Dock6, Disp2, Snx20, Ythdf3, Aspdh, Eef2,
Sap130, Nxph4, Col11a1, Atg4a, Lgals8, Sh3kbp1, Eid3, Tmem171, Gpr68, Daam2, Dpp6, Bbs7, Lig1, Asl, Ppp6r3, ZNF502, Naa16, Tom1l2, Pglyrp2, Myh4, Klhl14, Vps72, Itpk1, Rcl1, C21ORF59,
Npr2, Pisd, Csrp1, Rcc2, Nfasc, Srbd1, Higd1b, Flii, Glt8d1, Dlk1, Catsperb, Nfkbie, Dalrd3, Marveld2, Osbpl9, Inpp4b, Aurkaip1, Ngdn, Arhgap24, Mdc1, Ache, Pacc1, Tmpo, Nynrin, Rap1gap,
Rin2, Inpp5f, Gnl3l, Mylk, Tmem35a, Rhog, KIAA0895, Rab31, Aqp3, Rcbtb1, Slc5a3, Cul7, Tppp3, Sgcd, Pglyrp1, Comtd1, Serpinb8, Tex2, Vtn, Slco3a1, Pik3c2b, Smarcc2, Ptgr2, C3ORF38, Dennd5a,
Lss, Tslp, Ncam1, P4ha2, Trappc2l, Catsper3, Iqsec3, Aldoc, Agbl3, Mbp, Usp54, Pigq, Cacna2d2, Enpp6, Cdk5rap3, Tbck, Erbin, Rtkn, Slain1, Atp2b3, Tmem205, Serpind1, Rftn1, Gjc3, Rpp40
